Relations of Saccharomyces cerevisiae IMD4 in curated interaction databases, through Pathway Commons

IMD4 interacts with AAR2 (IntAct) [PMID 16429126]; ADH3 (IntAct) [PMID 16429126]; CAP1 (IntAct) [PMID 16429126]; CAP2 (IntAct) [PMID 16429126]; CLP1 (IntAct) [PMID 16429126]; CMD1 (IntAct) [PMID 16429126]; COX18 (IntAct/BioGRID) [PMID 16554755]; DSN1 (BioGRID) [PMID 21107429]; ELA1 (IntAct/BioGRID) [PMID 11805837]; GBP2 (IntAct) [PMID 16429126]; GSH1 (IntAct/BioGRID) [PMID 16429126]; IMD1 (IntAct) [PMID 16554755]; IMD2 (IntAct/BioGRID) [PMID 16429126, 16554755]; IMD3 (IntAct/BioGRID) [PMID 14759368, 16429126, 16554755, 18467557, 18719252, 22615397]; IST1 (IntAct) [PMID 16429126]; KRI1 (IntAct/BioGRID) [PMID 16429126]; LSM1 (BioGRID) [PMID 23222640]; MCM5 (IntAct) [PMID 16429126]; MCM7 (IntAct) [PMID 16429126]; MLC1 (IntAct) [PMID 16429126]; MRPS16 (IntAct) [PMID 16429126]; NAB2 (BioGRID) [PMID 19840948]; NAF1 (BioGRID) [PMID 15798213]; NHP2 (IntAct) [PMID 16429126]; NRD1 (IntAct) [PMID 16429126].
IMD4 interacts with NRP1 (IntAct) [PMID 16429126]; PAB1 (IntAct/BioGRID) [PMID 16429126]; PCF11 (IntAct) [PMID 16429126]; PRP19 (BioGRID) [PMID 11804584]; PUS1 (IntAct) [PMID 16429126]; PUS7 (IntAct/BioGRID) [PMID 16429126]; PWP1 (IntAct) [PMID 16429126]; RAD53 (IntAct) [PMID 16429126]; RFC4 (IntAct) [PMID 16429126]; RPL13A (IntAct) [PMID 16429126]; RPL23A (IntAct/BioGRID) [PMID 11805837, 16429126]; RPS20 (IntAct) [PMID 16429126]; RRP8 (IntAct) [PMID 16429126]; RTF1 (IntAct) [PMID 16429126]; SEN1 (IntAct) [PMID 16429126]; SMC3 (IntAct) [PMID 16429126]; SMC6 (IntAct/BioGRID) [PMID 11805837]; SSA1 (IntAct) [PMID 16429126, 19536198]; SSA2 (IntAct) [PMID 19536198]; TIF1 (IntAct) [PMID 16429126]; TOM1 (BioGRID) [PMID 27552055]; XRN1 (IntAct/BioGRID) [PMID 16429126].